# Mitotic checkpoint complex, CDC20-MAD2 subcomplex

Organism: Homo sapiens
Source: Enrichr library Jensen COMPARTMENTS
Set type: proteins located in a subcellular compartment
Resource: http://compartments.jensenlab.org/

Genes (9):
- BUB1B (BUB1 mitotic checkpoint serine/threonine kinase B)
- BUB3 (BUB3 mitotic checkpoint protein)
- CCNB1 (cyclin B1)
- CDC20 (cell division cycle 20)
- CDC27 (cell division cycle 27)
- MRPL13 (mitochondrial ribosomal protein L13)
- PTTG1 (PTTG1 regulator of sister chromatid separation, securin)
- RPL13A (ribosomal protein L13a)
- TRIP13 (thyroid hormone receptor interactor 13)
